RO3310867-000
Homo sapiens, Probes & Drugs

Targets (7):
- MAPK10 (mitogen-activated protein kinase 10): inhibitor; biochemical pActivity 6.83
- MAPK11 (mitogen-activated protein kinase 11): inhibitor; biochemical pActivity 6.18
- MAPK14 (mitogen-activated protein kinase 14): inhibitor; biochemical pActivity 8.0
- MAPK8 (mitogen-activated protein kinase 8): inhibitor; biochemical pActivity 6.26
- MAPK9 (mitogen-activated protein kinase 9): inhibitor; biochemical pActivity 7.01
- MAPKAPK2 (MAPK activated protein kinase 2): inhibitor; biochemical pActivity 8.22
- PIP4K2C (phosphatidylinositol-5-phosphate 4-kinase type 2 gamma): inhibitor; biochemical pActivity 6.11
